Organism: Bos taurus
Source: Gene Ontology annotations
Aspect: biological process
Evidence codes: IBA biological aspect of ancestor; IEA electronic annotation; ISS sequence or structural similarity

Genes annotated directly (3):
- XYLB (xylulokinase): involved in, ISS; IBA
- DCXR (dicarbonyl and L-xylulose reductase): involved in, IEA; IBA
- CBR2 (carbonyl reductase 2): involved in, IBA

GO term: xylulose metabolic process
The chemical reactions and pathways involving xylulose, the ketopentose threo-2-pentulose.
Identifier: GO:0005997
Synonyms: xylulose metabolism
Parent terms: is a pentose metabolic process
